Organism: Dictyostelium discoideum
Source: Gene Ontology annotations
Aspect: biological process
Evidence codes: IBA biological aspect of ancestor; IEA electronic annotation; ISS sequence or structural similarity

Genes annotated directly (2):
- asnB (asparagine synthetase): involved in, IEA
- asns (asparagine synthetase): acts upstream of or within, ISS | involved in, IEA; IBA

GO term: L-asparagine biosynthetic process
The chemical reactions and pathways resulting in the formation of asparagine, (2S)-2-amino-3-carbamoylpropanoic acid.
Identifier: GO:0070981
Synonyms: L-asparagine anabolism; L-asparagine biosynthesis; L-asparagine formation; L-asparagine synthesis
Parent terms: is a aspartate family amino acid biosynthetic process
